microRNA set: necrotic cell death (GO:0070265)
Species: Mus musculus
Database: miEAA, GO Annotations indirect mature

microRNAs (9):
mmu-miR-30e-5p, mmu-miR-30b-5p, mmu-miR-30a-5p, mmu-miR-344e-3p, mmu-miR-384-5p, mmu-miR-30c-5p, mmu-miR-30d-5p, mmu-miR-344d-3p, mmu-miR-410-3p
